TG(18:1(11Z)/20:3n6/20:3n6)
Homo sapiens, Harmonizome dataset HMDB Metabolites of Enzymes

Link: http://www.hmdb.ca/metabolites/HMDB49459
Set type: metabolite
Association: protein-metabolite associations by manual literature curation
Measurement: association by literature curation

Genes (34):
- APOB (apolipoprotein B)
- LIPC (lipase C, hepatic type)
- MOGAT3 (monoacylglycerol O-acyltransferase 3)
- P4HB (prolyl 4-hydroxylase subunit beta)
- MTTP (microsomal triglyceride transfer protein)
- APOE (apolipoprotein E)
- MGLL (monoglyceride lipase)
- CETP (cholesteryl ester transfer protein)
- CD36 (CD36 molecule (CD36 blood group))
- PNPLA4 (patatin like domain 4, phospholipase and triacylglycerol lipase)
- DGAT2 (diacylglycerol O-acyltransferase 2)
- PNLIP (pancreatic lipase)
- LIPA (lipase A, lysosomal acid type)
- PNPLA3 (patatin like domain 3, 1-acylglycerol-3-phosphate O-acyltransferase)
- MOGAT1 (monoacylglycerol O-acyltransferase 1)
- PNLIPRP2 (pancreatic lipase related protein 2 (gene/pseudogene))
- APOC3 (apolipoprotein C3)
- CPT2 (carnitine palmitoyltransferase 2)
- CPT1B (carnitine palmitoyltransferase 1B)
- MOGAT2 (monoacylglycerol O-acyltransferase 2)
- APOA4 (apolipoprotein A4)
- SLC27A1 (solute carrier family 27 member 1)
- CEL (carboxyl ester lipase)
- DGAT1 (diacylglycerol O-acyltransferase 1)
- PLB1 (phospholipase B1)
- CES1 (carboxylesterase 1)
- PNLIPRP1 (pancreatic lipase related protein 1)
- CPT1A (carnitine palmitoyltransferase 1A)
- LIPF (lipase F, gastric type)
- LIPG (lipase G, endothelial type)
- LPL (lipoprotein lipase)
- APOA5 (apolipoprotein A5)
- LIPE (lipase E, hormone sensitive type)
- APOA1 (apolipoprotein A1)
